# MAZ (MYC associated zinc finger protein) (part 3 of 7)

Organism: Homo sapiens
Source: GTRD 20.06
Method: at least one ChIP-seq meta-cluster of the factor in the promoter, -1000 to +100 bp from the transcription start site

Bound genes, continued:
ENSG00000228948 ENSG00000228956 ENSG00000228959 ENSG00000228976 ENSG00000229020 ENSG00000229037 ENSG00000229046 ENSG00000229067 ENSG00000229083 ENSG00000229101 ENSG00000229155 ENSG00000229167 ENSG00000229172 ENSG00000229182 ENSG00000229204 ENSG00000229237 ENSG00000229256 ENSG00000229259 ENSG00000229281 ENSG00000229291 ENSG00000229334 ENSG00000229338 ENSG00000229386 ENSG00000229388 ENSG00000229390
ENSG00000229421 ENSG00000229462 ENSG00000229492 ENSG00000229498 ENSG00000229539 ENSG00000229567 ENSG00000229582 ENSG00000229590 ENSG00000229593 ENSG00000229666 ENSG00000229668 ENSG00000229672 ENSG00000229694 ENSG00000229704 ENSG00000229715 ENSG00000229751 ENSG00000229766 ENSG00000229782 ENSG00000229815 ENSG00000229816 ENSG00000229840 ENSG00000229862 ENSG00000229927 ENSG00000229931 ENSG00000229947
ENSG00000229948 ENSG00000229970 ENSG00000229989 ENSG00000229992 ENSG00000230003 ENSG00000230021 ENSG00000230084 ENSG00000230091 ENSG00000230092 ENSG00000230185 ENSG00000230201 ENSG00000230212 ENSG00000230240 ENSG00000230284 ENSG00000230290 ENSG00000230385 ENSG00000230400 ENSG00000230415 ENSG00000230438 ENSG00000230444 ENSG00000230457 ENSG00000230481 ENSG00000230492 ENSG00000230530 ENSG00000230535
ENSG00000230555 ENSG00000230558 ENSG00000230570 ENSG00000230612 ENSG00000230614 ENSG00000230634 ENSG00000230641 ENSG00000230658 ENSG00000230665 ENSG00000230690 ENSG00000230695 ENSG00000230821 ENSG00000230832 ENSG00000230866 ENSG00000230886 ENSG00000230910 ENSG00000230913 ENSG00000230946 ENSG00000230952 ENSG00000230955 ENSG00000230980 ENSG00000230982 ENSG00000230990 ENSG00000231032 ENSG00000231034
ENSG00000231079 ENSG00000231084 ENSG00000231100 ENSG00000231113 ENSG00000231120 ENSG00000231154 ENSG00000231160 ENSG00000231169 ENSG00000231170 ENSG00000231188 ENSG00000231207 ENSG00000231222 ENSG00000231261 ENSG00000231280 ENSG00000231292 ENSG00000231294 ENSG00000231304 ENSG00000231331 ENSG00000231345 ENSG00000231346 ENSG00000231417 ENSG00000231441 ENSG00000231445 ENSG00000231513 ENSG00000231525
ENSG00000231561 ENSG00000231566 ENSG00000231584 ENSG00000231622 ENSG00000231625 ENSG00000231668 ENSG00000231711 ENSG00000231715 ENSG00000231728 ENSG00000231762 ENSG00000231770 ENSG00000231793 ENSG00000231802 ENSG00000231840 ENSG00000231856 ENSG00000231881 ENSG00000231916 ENSG00000231920 ENSG00000231933 ENSG00000231976 ENSG00000231978 ENSG00000231991 ENSG00000232022 ENSG00000232044 ENSG00000232046
ENSG00000232065 ENSG00000232081 ENSG00000232098 ENSG00000232101 ENSG00000232104 ENSG00000232111 ENSG00000232114 ENSG00000232200 ENSG00000232202 ENSG00000232260 ENSG00000232332 ENSG00000232342 ENSG00000232350 ENSG00000232352 ENSG00000232354 ENSG00000232412 ENSG00000232445 ENSG00000232457 ENSG00000232467 ENSG00000232480 ENSG00000232496 ENSG00000232504 ENSG00000232518 ENSG00000232610 ENSG00000232624
ENSG00000232646 ENSG00000232675 ENSG00000232696 ENSG00000232725 ENSG00000232789 ENSG00000232793 ENSG00000232848 ENSG00000232874 ENSG00000232882 ENSG00000232912 ENSG00000232915 ENSG00000232917 ENSG00000232970 ENSG00000233008 ENSG00000233010 ENSG00000233020 ENSG00000233058 ENSG00000233098 ENSG00000233170 ENSG00000233203 ENSG00000233213 ENSG00000233225 ENSG00000233246 ENSG00000233255 ENSG00000233307
ENSG00000233349 ENSG00000233381 ENSG00000233396 ENSG00000233447 ENSG00000233455 ENSG00000233464 ENSG00000233483 ENSG00000233509 ENSG00000233514 ENSG00000233526 ENSG00000233537 ENSG00000233547 ENSG00000233639 ENSG00000233656 ENSG00000233672 ENSG00000233684 ENSG00000233713 ENSG00000233716 ENSG00000233720 ENSG00000233723 ENSG00000233727 ENSG00000233751 ENSG00000233797 ENSG00000233806 ENSG00000233825
ENSG00000233836 ENSG00000233871 ENSG00000233908 ENSG00000233937 ENSG00000233975 ENSG00000234008 ENSG00000234016 ENSG00000234036 ENSG00000234062 ENSG00000234076 ENSG00000234091 ENSG00000234177 ENSG00000234233 ENSG00000234261 ENSG00000234262 ENSG00000234322 ENSG00000234323 ENSG00000234336 ENSG00000234337 ENSG00000234350 ENSG00000234383 ENSG00000234402 ENSG00000234457 ENSG00000234494 ENSG00000234509
ENSG00000234569 ENSG00000234571 ENSG00000234636 ENSG00000234645 ENSG00000234685 ENSG00000234688 ENSG00000234689 ENSG00000234690 ENSG00000234692 ENSG00000234695 ENSG00000234699 ENSG00000234703 ENSG00000234709 ENSG00000234773 ENSG00000234789 ENSG00000234800 ENSG00000234811 ENSG00000234816 ENSG00000234896 ENSG00000234928 ENSG00000234937 ENSG00000235010 ENSG00000235013 ENSG00000235035 ENSG00000235042
ENSG00000235072 ENSG00000235121 ENSG00000235151 ENSG00000235159 ENSG00000235189 ENSG00000235214 ENSG00000235237 ENSG00000235278 ENSG00000235280 ENSG00000235289 ENSG00000235319 ENSG00000235347 ENSG00000235354 ENSG00000235361 ENSG00000235366 ENSG00000235411 ENSG00000235424 ENSG00000235501 ENSG00000235510 ENSG00000235513 ENSG00000235554 ENSG00000235559 ENSG00000235636 ENSG00000235645 ENSG00000235655
ENSG00000235734 ENSG00000235763 ENSG00000235785 ENSG00000235790 ENSG00000235816 ENSG00000235859 ENSG00000235861 ENSG00000235912 ENSG00000235924 ENSG00000235944 ENSG00000235968 ENSG00000235988 ENSG00000235991 ENSG00000236008 ENSG00000236018 ENSG00000236021 ENSG00000236107 ENSG00000236121 ENSG00000236124 ENSG00000236146 ENSG00000236153 ENSG00000236172 ENSG00000236200 ENSG00000236240 ENSG00000236244
ENSG00000236269 ENSG00000236278 ENSG00000236281 ENSG00000236327 ENSG00000236333 ENSG00000236354 ENSG00000236386 ENSG00000236411 ENSG00000236440 ENSG00000236474 ENSG00000236480 ENSG00000236500 ENSG00000236514 ENSG00000236519 ENSG00000236527 ENSG00000236555 ENSG00000236603 ENSG00000236617 ENSG00000236648 ENSG00000236677 ENSG00000236681 ENSG00000236750 ENSG00000236814 ENSG00000236822 ENSG00000236888
ENSG00000236894 ENSG00000237004 ENSG00000237021 ENSG00000237026 ENSG00000237054 ENSG00000237099 ENSG00000237126 ENSG00000237130 ENSG00000237193 ENSG00000237268 ENSG00000237276 ENSG00000237279 ENSG00000237298 ENSG00000237301 ENSG00000237329 ENSG00000237379 ENSG00000237382 ENSG00000237389 ENSG00000237398 ENSG00000237415 ENSG00000237417 ENSG00000237418 ENSG00000237423 ENSG00000237436 ENSG00000237438
ENSG00000237453 ENSG00000237456 ENSG00000237517 ENSG00000237580 ENSG00000237601 ENSG00000237646 ENSG00000237663 ENSG00000237679 ENSG00000237685 ENSG00000237687 ENSG00000237704 ENSG00000237722 ENSG00000237753 ENSG00000237758 ENSG00000237782 ENSG00000237784 ENSG00000237786 ENSG00000237836 ENSG00000237854 ENSG00000237863 ENSG00000237864 ENSG00000237874 ENSG00000237879 ENSG00000237888 ENSG00000237931
ENSG00000237940 ENSG00000237945 ENSG00000237978 ENSG00000237980 ENSG00000238021 ENSG00000238045 ENSG00000238049 ENSG00000238058 ENSG00000238063 ENSG00000238123 ENSG00000238139 ENSG00000238150 ENSG00000238166 ENSG00000238168 ENSG00000238178 ENSG00000238220 ENSG00000238225 ENSG00000238249 ENSG00000238275 ENSG00000238279 ENSG00000238287 ENSG00000238290 ENSG00000238755 ENSG00000239253 ENSG00000239405
ENSG00000239432 ENSG00000239445 ENSG00000239500 ENSG00000239503 ENSG00000239510 ENSG00000239523 ENSG00000239527 ENSG00000239556 ENSG00000239559 ENSG00000239569 ENSG00000239736 ENSG00000239783 ENSG00000239793 ENSG00000239831 ENSG00000239881 ENSG00000239899 ENSG00000239911 ENSG00000239969 ENSG00000239985 ENSG00000240050 ENSG00000240052 ENSG00000240063 ENSG00000240108 ENSG00000240122 ENSG00000240246
ENSG00000240328 ENSG00000240338 ENSG00000240429 ENSG00000240477 ENSG00000240524 ENSG00000240704 ENSG00000240759 ENSG00000240777 ENSG00000240790 ENSG00000240875 ENSG00000241022 ENSG00000241026 ENSG00000241035 ENSG00000241043 ENSG00000241146 ENSG00000241318 ENSG00000241362 ENSG00000241456 ENSG00000241572 ENSG00000241621 ENSG00000241622 ENSG00000241690 ENSG00000241754 ENSG00000241907 ENSG00000241913
ENSG00000241965 ENSG00000241990 ENSG00000242001 ENSG00000242041 ENSG00000242073 ENSG00000242088 ENSG00000242097 ENSG00000242147 ENSG00000242162 ENSG00000242198 ENSG00000242242 ENSG00000242255 ENSG00000242337 ENSG00000242440 ENSG00000242444 ENSG00000242507 ENSG00000242531 ENSG00000242602 ENSG00000242613 ENSG00000242686 ENSG00000242759 ENSG00000242915 ENSG00000242992 ENSG00000243024 ENSG00000243025
ENSG00000243094 ENSG00000243193 ENSG00000243347 ENSG00000243388 ENSG00000243404 ENSG00000243479 ENSG00000243501 ENSG00000243514 ENSG00000243705 ENSG00000243721 ENSG00000243766 ENSG00000243993 ENSG00000243995 ENSG00000244036 ENSG00000244061 ENSG00000244062 ENSG00000244076 ENSG00000244086 ENSG00000244153 ENSG00000244167 ENSG00000244199 ENSG00000244239 ENSG00000244265 ENSG00000244295 ENSG00000244301
ENSG00000244513 ENSG00000244556 ENSG00000244560 ENSG00000244573 ENSG00000244604 ENSG00000244619 ENSG00000244627 ENSG00000244649 ENSG00000244668 ENSG00000244676 ENSG00000244717 ENSG00000244730 ENSG00000244743 ENSG00000244879 ENSG00000245059 ENSG00000245112 ENSG00000245156 ENSG00000245261 ENSG00000245281 ENSG00000245322 ENSG00000245330 ENSG00000245385 ENSG00000245468 ENSG00000245526 ENSG00000245552
ENSG00000245694 ENSG00000245750 ENSG00000245768 ENSG00000245904 ENSG00000245910 ENSG00000245958 ENSG00000245970 ENSG00000246095 ENSG00000246250 ENSG00000246263 ENSG00000246323 ENSG00000246334 ENSG00000246560 ENSG00000246596 ENSG00000246877 ENSG00000246889 ENSG00000246982 ENSG00000247134 ENSG00000247199 ENSG00000247311 ENSG00000247317 ENSG00000247699 ENSG00000247735 ENSG00000248015 ENSG00000248050
ENSG00000248092 ENSG00000248101 ENSG00000248114 ENSG00000248121 ENSG00000248155 ENSG00000248161 ENSG00000248216 ENSG00000248222 ENSG00000248235 ENSG00000248275 ENSG00000248278 ENSG00000248334 ENSG00000248444 ENSG00000248480 ENSG00000248503 ENSG00000248511 ENSG00000248587 ENSG00000248626 ENSG00000248668 ENSG00000248693 ENSG00000248702 ENSG00000248705 ENSG00000248717 ENSG00000248828 ENSG00000248861
ENSG00000248884 ENSG00000248909 ENSG00000248925 ENSG00000248949 ENSG00000248996 ENSG00000249012 ENSG00000249013 ENSG00000249028 ENSG00000249071 ENSG00000249085 ENSG00000249098 ENSG00000249112 ENSG00000249116 ENSG00000249141 ENSG00000249149 ENSG00000249206 ENSG00000249212 ENSG00000249215 ENSG00000249240 ENSG00000249249 ENSG00000249257 ENSG00000249266 ENSG00000249282 ENSG00000249293 ENSG00000249307
ENSG00000249312 ENSG00000249333 ENSG00000249378 ENSG00000249412 ENSG00000249421 ENSG00000249465 ENSG00000249467 ENSG00000249494 ENSG00000249516 ENSG00000249539 ENSG00000249540 ENSG00000249551 ENSG00000249572 ENSG00000249599 ENSG00000249650 ENSG00000249673 ENSG00000249679 ENSG00000249738 ENSG00000249740 ENSG00000249741 ENSG00000249743 ENSG00000249774 ENSG00000249779 ENSG00000249786 ENSG00000249808
ENSG00000249830 ENSG00000249846 ENSG00000249898 ENSG00000249947 ENSG00000249967 ENSG00000249986 ENSG00000249996 ENSG00000250025 ENSG00000250039 ENSG00000250061 ENSG00000250080 ENSG00000250100 ENSG00000250159 ENSG00000250222 ENSG00000250244 ENSG00000250247 ENSG00000250256 ENSG00000250264 ENSG00000250299 ENSG00000250316 ENSG00000250322 ENSG00000250325 ENSG00000250329 ENSG00000250339 ENSG00000250343
ENSG00000250344 ENSG00000250348 ENSG00000250350 ENSG00000250354 ENSG00000250384 ENSG00000250432 ENSG00000250461 ENSG00000250517 ENSG00000250519 ENSG00000250562 ENSG00000250574 ENSG00000250600 ENSG00000250613 ENSG00000250622 ENSG00000250629 ENSG00000250634 ENSG00000250644 ENSG00000250654 ENSG00000250656 ENSG00000250666 ENSG00000250667 ENSG00000250678 ENSG00000250684 ENSG00000250692 ENSG00000250698
ENSG00000250705 ENSG00000250715 ENSG00000250716 ENSG00000250725 ENSG00000250727 ENSG00000250740 ENSG00000250762 ENSG00000250869 ENSG00000250890 ENSG00000250905 ENSG00000250938 ENSG00000250979 ENSG00000251015 ENSG00000251078 ENSG00000251123 ENSG00000251131 ENSG00000251151 ENSG00000251161 ENSG00000251193 ENSG00000251196 ENSG00000251203 ENSG00000251209 ENSG00000251215 ENSG00000251234 ENSG00000251298
ENSG00000251304 ENSG00000251322 ENSG00000251396 ENSG00000251405 ENSG00000251440 ENSG00000251445 ENSG00000251450 ENSG00000251483 ENSG00000251484 ENSG00000251495 ENSG00000251508 ENSG00000251520 ENSG00000251535 ENSG00000251537 ENSG00000251583 ENSG00000251604 ENSG00000251635 ENSG00000251666 ENSG00000251670 ENSG00000251778 ENSG00000252096 ENSG00000252139 ENSG00000252204 ENSG00000252211 ENSG00000252284
ENSG00000252337 ENSG00000252690 ENSG00000252839 ENSG00000252850 ENSG00000253120 ENSG00000253125 ENSG00000253126 ENSG00000253133 ENSG00000253217 ENSG00000253234 ENSG00000253242 ENSG00000253257 ENSG00000253266 ENSG00000253269 ENSG00000253273 ENSG00000253320 ENSG00000253330 ENSG00000253374 ENSG00000253379 ENSG00000253384 ENSG00000253390 ENSG00000253395 ENSG00000253477 ENSG00000253535 ENSG00000253536
ENSG00000253541 ENSG00000253546 ENSG00000253549 ENSG00000253552 ENSG00000253553 ENSG00000253570 ENSG00000253582 ENSG00000253603 ENSG00000253618 ENSG00000253650 ENSG00000253653 ENSG00000253669 ENSG00000253680 ENSG00000253688 ENSG00000253695 ENSG00000253720 ENSG00000253755 ENSG00000253784 ENSG00000253798 ENSG00000253840 ENSG00000253858 ENSG00000253865 ENSG00000253866 ENSG00000253882 ENSG00000253908
ENSG00000253912 ENSG00000253915 ENSG00000253919 ENSG00000253954 ENSG00000253981 ENSG00000254023 ENSG00000254027 ENSG00000254042 ENSG00000254064 ENSG00000254065 ENSG00000254070 ENSG00000254104 ENSG00000254105 ENSG00000254111 ENSG00000254182 ENSG00000254190 ENSG00000254192 ENSG00000254213 ENSG00000254271 ENSG00000254273 ENSG00000254286 ENSG00000254308 ENSG00000254310 ENSG00000254332 ENSG00000254333
ENSG00000254336 ENSG00000254348 ENSG00000254363 ENSG00000254388 ENSG00000254427 ENSG00000254465 ENSG00000254483 ENSG00000254554 ENSG00000254610 ENSG00000254618 ENSG00000254635 ENSG00000254678 ENSG00000254692 ENSG00000254699 ENSG00000254722 ENSG00000254725 ENSG00000254732 ENSG00000254762 ENSG00000254779 ENSG00000254780 ENSG00000254789 ENSG00000254791 ENSG00000254854 ENSG00000254860 ENSG00000254879
ENSG00000254887 ENSG00000254893 ENSG00000254929 ENSG00000254973 ENSG00000255000 ENSG00000255007 ENSG00000255010 ENSG00000255016 ENSG00000255050 ENSG00000255054 ENSG00000255073 ENSG00000255093 ENSG00000255104 ENSG00000255121 ENSG00000255122 ENSG00000255125 ENSG00000255136 ENSG00000255139 ENSG00000255145 ENSG00000255159 ENSG00000255198 ENSG00000255230 ENSG00000255234 ENSG00000255236 ENSG00000255254
ENSG00000255330 ENSG00000255339 ENSG00000255356 ENSG00000255377 ENSG00000255432 ENSG00000255439 ENSG00000255507 ENSG00000255508 ENSG00000255513 ENSG00000255517 ENSG00000255552 ENSG00000255568 ENSG00000255642 ENSG00000255663 ENSG00000255666 ENSG00000255726 ENSG00000255730 ENSG00000255835 ENSG00000255864 ENSG00000255872 ENSG00000255883 ENSG00000255909 ENSG00000255916 ENSG00000255921 ENSG00000255933
ENSG00000255966 ENSG00000255967 ENSG00000255972 ENSG00000255973 ENSG00000255992 ENSG00000256028 ENSG00000256030 ENSG00000256073 ENSG00000256083 ENSG00000256100 ENSG00000256128 ENSG00000256134 ENSG00000256155 ENSG00000256164 ENSG00000256167 ENSG00000256171 ENSG00000256176 ENSG00000256196 ENSG00000256206 ENSG00000256209 ENSG00000256248 ENSG00000256276 ENSG00000256343 ENSG00000256377 ENSG00000256378
ENSG00000256407 ENSG00000256464 ENSG00000256500 ENSG00000256514 ENSG00000256566 ENSG00000256591 ENSG00000256594 ENSG00000256632 ENSG00000256640 ENSG00000256646 ENSG00000256717 ENSG00000256725 ENSG00000256737 ENSG00000256742 ENSG00000256748 ENSG00000256756 ENSG00000256799 ENSG00000256803 ENSG00000256825 ENSG00000256861 ENSG00000256906 ENSG00000256943 ENSG00000256950 ENSG00000256951 ENSG00000256963
ENSG00000256987 ENSG00000257052 ENSG00000257129 ENSG00000257135 ENSG00000257155 ENSG00000257221 ENSG00000257252 ENSG00000257275 ENSG00000257289 ENSG00000257303 ENSG00000257327 ENSG00000257355 ENSG00000257360 ENSG00000257379 ENSG00000257405 ENSG00000257433 ENSG00000257488 ENSG00000257489 ENSG00000257512 ENSG00000257520 ENSG00000257545 ENSG00000257622 ENSG00000257657 ENSG00000257666 ENSG00000257668
ENSG00000257680 ENSG00000257681 ENSG00000257718 ENSG00000257730 ENSG00000257773 ENSG00000257800 ENSG00000257808 ENSG00000257818 ENSG00000257830 ENSG00000257839 ENSG00000257848 ENSG00000257878 ENSG00000257885 ENSG00000257894 ENSG00000257906 ENSG00000257921 ENSG00000257953 ENSG00000258010 ENSG00000258017 ENSG00000258036 ENSG00000258044 ENSG00000258048 ENSG00000258051 ENSG00000258071 ENSG00000258072
ENSG00000258086 ENSG00000258101 ENSG00000258111 ENSG00000258186 ENSG00000258215 ENSG00000258225 ENSG00000258230 ENSG00000258251 ENSG00000258256 ENSG00000258284 ENSG00000258285 ENSG00000258290 ENSG00000258300 ENSG00000258304 ENSG00000258311 ENSG00000258325 ENSG00000258357 ENSG00000258359 ENSG00000258376 ENSG00000258384 ENSG00000258402 ENSG00000258404 ENSG00000258417 ENSG00000258445 ENSG00000258446
ENSG00000258457 ENSG00000258465 ENSG00000258466 ENSG00000258500 ENSG00000258507 ENSG00000258529 ENSG00000258531 ENSG00000258538 ENSG00000258539 ENSG00000258542 ENSG00000258569 ENSG00000258570 ENSG00000258591 ENSG00000258592 ENSG00000258620 ENSG00000258623 ENSG00000258626 ENSG00000258633 ENSG00000258647 ENSG00000258653 ENSG00000258655 ENSG00000258658 ENSG00000258674 ENSG00000258675 ENSG00000258677
ENSG00000258680 ENSG00000258691 ENSG00000258692 ENSG00000258704 ENSG00000258728 ENSG00000258748 ENSG00000258752 ENSG00000258754 ENSG00000258774 ENSG00000258777 ENSG00000258788 ENSG00000258790 ENSG00000258802 ENSG00000258805 ENSG00000258810 ENSG00000258881 ENSG00000258895 ENSG00000258896 ENSG00000258900 ENSG00000258924 ENSG00000258955 ENSG00000258957 ENSG00000258982 ENSG00000258999 ENSG00000259013
ENSG00000259020 ENSG00000259053 ENSG00000259054 ENSG00000259060 ENSG00000259066 ENSG00000259080 ENSG00000259088 ENSG00000259099 ENSG00000259115 ENSG00000259130 ENSG00000259132 ENSG00000259144 ENSG00000259157 ENSG00000259164 ENSG00000259171 ENSG00000259191 ENSG00000259192 ENSG00000259215 ENSG00000259228 ENSG00000259241 ENSG00000259242 ENSG00000259246 ENSG00000259250 ENSG00000259251 ENSG00000259257
ENSG00000259280 ENSG00000259300 ENSG00000259308 ENSG00000259316 ENSG00000259319 ENSG00000259338 ENSG00000259339 ENSG00000259347 ENSG00000259348 ENSG00000259349 ENSG00000259363 ENSG00000259367 ENSG00000259369 ENSG00000259370 ENSG00000259404 ENSG00000259405 ENSG00000259424 ENSG00000259430 ENSG00000259433 ENSG00000259461 ENSG00000259467 ENSG00000259475 ENSG00000259489 ENSG00000259512 ENSG00000259521
ENSG00000259522 ENSG00000259532 ENSG00000259557 ENSG00000259577 ENSG00000259595 ENSG00000259621 ENSG00000259642 ENSG00000259650 ENSG00000259655 ENSG00000259657 ENSG00000259664 ENSG00000259675 ENSG00000259677 ENSG00000259685 ENSG00000259687 ENSG00000259700 ENSG00000259712 ENSG00000259720 ENSG00000259734 ENSG00000259746 ENSG00000259750 ENSG00000259753 ENSG00000259763 ENSG00000259781 ENSG00000259784
ENSG00000259788 ENSG00000259826 ENSG00000259827 ENSG00000259832 ENSG00000259838 ENSG00000259839 ENSG00000259848 ENSG00000259856 ENSG00000259867 ENSG00000259874 ENSG00000259898 ENSG00000259917 ENSG00000259924 ENSG00000259943 ENSG00000259950 ENSG00000259953 ENSG00000259984 ENSG00000259992 ENSG00000260000 ENSG00000260007 ENSG00000260012 ENSG00000260014 ENSG00000260018 ENSG00000260081 ENSG00000260082
ENSG00000260093 ENSG00000260101 ENSG00000260103 ENSG00000260148 ENSG00000260156 ENSG00000260170 ENSG00000260173 ENSG00000260174 ENSG00000260213 ENSG00000260219 ENSG00000260233 ENSG00000260235 ENSG00000260240 ENSG00000260274 ENSG00000260275 ENSG00000260281 ENSG00000260282 ENSG00000260285 ENSG00000260290 ENSG00000260338 ENSG00000260340 ENSG00000260342 ENSG00000260352 ENSG00000260375 ENSG00000260382
ENSG00000260403 ENSG00000260404 ENSG00000260405 ENSG00000260443 ENSG00000260455 ENSG00000260469 ENSG00000260475 ENSG00000260479 ENSG00000260493 ENSG00000260497 ENSG00000260498 ENSG00000260519 ENSG00000260521 ENSG00000260526 ENSG00000260537 ENSG00000260565 ENSG00000260572 ENSG00000260576 ENSG00000260584 ENSG00000260608 ENSG00000260641 ENSG00000260657 ENSG00000260669 ENSG00000260682 ENSG00000260687
ENSG00000260688 ENSG00000260714 ENSG00000260729 ENSG00000260742 ENSG00000260762 ENSG00000260769 ENSG00000260774 ENSG00000260778 ENSG00000260806 ENSG00000260815 ENSG00000260848 ENSG00000260865 ENSG00000260870 ENSG00000260874 ENSG00000260899 ENSG00000260908 ENSG00000260924 ENSG00000260927 ENSG00000260944 ENSG00000261002 ENSG00000261017 ENSG00000261029 ENSG00000261054 ENSG00000261057 ENSG00000261067
ENSG00000261080 ENSG00000261084 ENSG00000261147 ENSG00000261151 ENSG00000261202 ENSG00000261215 ENSG00000261220 ENSG00000261242 ENSG00000261303 ENSG00000261316 ENSG00000261326 ENSG00000261332 ENSG00000261333 ENSG00000261356 ENSG00000261369 ENSG00000261416 ENSG00000261420 ENSG00000261423 ENSG00000261427 ENSG00000261431 ENSG00000261439 ENSG00000261448 ENSG00000261459 ENSG00000261472 ENSG00000261485
ENSG00000261487 ENSG00000261514 ENSG00000261548 ENSG00000261574 ENSG00000261575 ENSG00000261588 ENSG00000261595 ENSG00000261608 ENSG00000261611 ENSG00000261614 ENSG00000261635 ENSG00000261691 ENSG00000261717 ENSG00000261831 ENSG00000261832 ENSG00000261884 ENSG00000261886 ENSG00000262097 ENSG00000262099 ENSG00000262248 ENSG00000262302 ENSG00000262304 ENSG00000262333 ENSG00000262470 ENSG00000262481
ENSG00000262633 ENSG00000262651 ENSG00000262660 ENSG00000262678 ENSG00000262728 ENSG00000262759 ENSG00000262879 ENSG00000262953 ENSG00000263020 ENSG00000263063 ENSG00000263082 ENSG00000263096 ENSG00000263125 ENSG00000263126 ENSG00000263146 ENSG00000263154 ENSG00000263212 ENSG00000263293 ENSG00000263307 ENSG00000263326 ENSG00000263370 ENSG00000263535 ENSG00000263620 ENSG00000263627 ENSG00000263709
ENSG00000263749 ENSG00000263809 ENSG00000263884 ENSG00000263917 ENSG00000263934 ENSG00000264057 ENSG00000264066 ENSG00000264070 ENSG00000264093 ENSG00000264148 ENSG00000264187 ENSG00000264189 ENSG00000264289 ENSG00000264300 ENSG00000264340 ENSG00000264488 ENSG00000264538 ENSG00000264545 ENSG00000264575 ENSG00000264589 ENSG00000264668 ENSG00000264772 ENSG00000264813 ENSG00000264860 ENSG00000264914
ENSG00000264920 ENSG00000264970 ENSG00000265008 ENSG00000265028 ENSG00000265031 ENSG00000265061 ENSG00000265179 ENSG00000265257 ENSG00000265262 ENSG00000265313 ENSG00000265342 ENSG00000265451 ENSG00000265453 ENSG00000265574 ENSG00000265794 ENSG00000265818 ENSG00000265883 ENSG00000265888 ENSG00000265916 ENSG00000266013 ENSG00000266036 ENSG00000266079 ENSG00000266149 ENSG00000266202 ENSG00000266441
ENSG00000266473 ENSG00000266537 ENSG00000266648 ENSG00000266673 ENSG00000266708 ENSG00000266802 ENSG00000266824 ENSG00000266844 ENSG00000266865 ENSG00000266891 ENSG00000266904 ENSG00000266907 ENSG00000266929 ENSG00000266933 ENSG00000266969 ENSG00000266989 ENSG00000267001 ENSG00000267002 ENSG00000267022 ENSG00000267047 ENSG00000267059 ENSG00000267082 ENSG00000267099 ENSG00000267110 ENSG00000267120
ENSG00000267121 ENSG00000267129 ENSG00000267140 ENSG00000267144 ENSG00000267147 ENSG00000267148 ENSG00000267153 ENSG00000267168 ENSG00000267173 ENSG00000267174 ENSG00000267179 ENSG00000267188 ENSG00000267191 ENSG00000267199 ENSG00000267220 ENSG00000267228 ENSG00000267261 ENSG00000267265 ENSG00000267278 ENSG00000267280 ENSG00000267282 ENSG00000267299 ENSG00000267314 ENSG00000267321 ENSG00000267322
ENSG00000267334 ENSG00000267340 ENSG00000267348 ENSG00000267355 ENSG00000267360 ENSG00000267375 ENSG00000267376 ENSG00000267395 ENSG00000267398 ENSG00000267408 ENSG00000267416 ENSG00000267422 ENSG00000267426 ENSG00000267432 ENSG00000267452 ENSG00000267475 ENSG00000267477 ENSG00000267480 ENSG00000267506 ENSG00000267519 ENSG00000267526 ENSG00000267530 ENSG00000267532 ENSG00000267552 ENSG00000267598
ENSG00000267618 ENSG00000267642 ENSG00000267653 ENSG00000267658 ENSG00000267676 ENSG00000267681 ENSG00000267685 ENSG00000267699 ENSG00000267737 ENSG00000267740 ENSG00000267750 ENSG00000267751 ENSG00000267760 ENSG00000267765 ENSG00000267778 ENSG00000267827 ENSG00000267852 ENSG00000267858 ENSG00000267881 ENSG00000267905 ENSG00000267952 ENSG00000267986 ENSG00000268034 ENSG00000268061 ENSG00000268083
ENSG00000268107 ENSG00000268163 ENSG00000268186 ENSG00000268230 ENSG00000268364 ENSG00000268379 ENSG00000268400 ENSG00000268401 ENSG00000268518 ENSG00000268575 ENSG00000268581 ENSG00000268643 ENSG00000268723 ENSG00000268784 ENSG00000268790 ENSG00000268823 ENSG00000268847 ENSG00000268858 ENSG00000268870 ENSG00000268889 ENSG00000268892 ENSG00000268991 ENSG00000269026 ENSG00000269028 ENSG00000269038
ENSG00000269107 ENSG00000269139 ENSG00000269179 ENSG00000269181 ENSG00000269236 ENSG00000269303 ENSG00000269304 ENSG00000269307 ENSG00000269388 ENSG00000269403 ENSG00000269419 ENSG00000269469 ENSG00000269471 ENSG00000269476 ENSG00000269516 ENSG00000269533 ENSG00000269584 ENSG00000269590 ENSG00000269646 ENSG00000269706 ENSG00000269741 ENSG00000269749 ENSG00000269755 ENSG00000269859 ENSG00000269921
ENSG00000269945 ENSG00000269954 ENSG00000269961 ENSG00000270024 ENSG00000270069 ENSG00000270084 ENSG00000270090 ENSG00000270132 ENSG00000270136 ENSG00000270149 ENSG00000270177 ENSG00000270218 ENSG00000270243 ENSG00000270258 ENSG00000270269 ENSG00000270282 ENSG00000270299 ENSG00000270301 ENSG00000270316 ENSG00000270322 ENSG00000270342 ENSG00000270344 ENSG00000270347 ENSG00000270411 ENSG00000270419
ENSG00000270435 ENSG00000270504 ENSG00000270512 ENSG00000270562 ENSG00000270604 ENSG00000270605 ENSG00000270607 ENSG00000270614 ENSG00000270623 ENSG00000270632 ENSG00000270666 ENSG00000270673 ENSG00000270682 ENSG00000270699 ENSG00000270706 ENSG00000270708 ENSG00000270711 ENSG00000270719 ENSG00000270728 ENSG00000270761 ENSG00000270766 ENSG00000270775 ENSG00000270780 ENSG00000270798 ENSG00000270842
ENSG00000270876 ENSG00000270896 ENSG00000270897 ENSG00000270917 ENSG00000270929 ENSG00000270966 ENSG00000270975 ENSG00000270982 ENSG00000271002 ENSG00000271028 ENSG00000271040 ENSG00000271063 ENSG00000271064 ENSG00000271099 ENSG00000271100 ENSG00000271105 ENSG00000271113 ENSG00000271119 ENSG00000271138 ENSG00000271200 ENSG00000271253 ENSG00000271335 ENSG00000271357 ENSG00000271361 ENSG00000271370
